chondroitin sulfate proteoglycan metabolic process
Rattus norvegicus, Gene Ontology annotations

The chemical reactions and pathways involving chondroitin sulfate proteoglycans, which consist of a core protein linked to a chondroitin sulfate glycosaminoglycan. The chondroitin sulfate chain is composed of the repeating disaccharide unit beta-(1,4)-D-glucuronic acid-beta-(1,3)-N-acetyl-D-galactosamine, the latter of which can be O-sulfated.

Identifier: GO:0050654
Synonyms: chondroitin sulfate proteoglycan metabolism; chondroitin sulphate proteoglycan metabolic process; chondroitin sulphate proteoglycan metabolism
Parent terms: is a proteoglycan metabolic process
Child terms with annotated genes: chondroitin sulfate proteoglycan catabolic process (6); chondroitin sulfate proteoglycan biosynthetic process (23)
Aspect: biological process
Evidence codes: IBA biological aspect of ancestor; ISO sequence orthology

Genes annotated directly (1):
- Dsel (dermatan sulfate epimerase-like): acts upstream of or within, ISO | involved in, IBA

Genes annotated directly: acts upstream of or within, ISO (4):
- Chst11 (carbohydrate sulfotransferase 11)
- Csgalnact1 (chondroitin sulfate N-acetylgalactosaminyltransferase 1)
- Bpnt2 (3'(2'), 5'-bisphosphate nucleotidase 2)
- Ext1 (exostosin glycosyltransferase 1)

Further genes annotated to more specific terms (27):
- Arsb (arylsulfatase B)
- B3galt6 (Beta-1,3-galactosyltransferase 6)
- B3gat1 (beta-1,3-glucuronyltransferase 1)
- B3gat2 (beta-1,3-glucuronyltransferase 2)
- B3gat3 (beta-1,3-glucuronyltransferase 3)
- Chpf (chondroitin polymerizing factor)
- Chpf2 (chondroitin polymerizing factor 2)
- Chst12 (carbohydrate sulfotransferase 12)
- Chst13 (carbohydrate sulfotransferase 13)
- Chst3 (carbohydrate sulfotransferase 3)
- Chst7 (carbohydrate sulfotransferase 7)
- Chsy1 (chondroitin sulfate synthase 1)
- Chsy3 (chondroitin sulfate synthase 3)
- Csgalnact2 (chondroitin sulfate N-acetylgalactosaminyltransferase 2)
- Galns (galactosamine (N-acetyl)-6-sulfatase)
- Galnt3 (polypeptide N-acetylgalactosaminyltransferase 3)
- Gusb (glucuronidase, beta)
- Hexb (hexosaminidase subunit beta)
- Hyal1 (hyaluronidase 1)
- Hyal4 (hyaluronidase 4)
- Igf1 (insulin-like growth factor 1)
- Pxylp1 (2-phosphoxylose phosphatase 1)
- Slc35b2 (solute carrier family 35 member B2)
- Slc35d1 (solute carrier family 35 member D1)
- Ugdh (UDP-glucose 6-dehydrogenase)
- Xylt1 (xylosyltransferase 1)
- Xylt2 (xylosyltransferase 2)
